Organism: Caenorhabditis elegans
Source: WormBase phenotype annotations

Genes whose perturbation gives this phenotype (6):
- ctl-1 (Catalase-2): (allele) WBPaper00041478
- ctl-2 (Peroxisomal catalase 1): (allele) WBPaper00041478
- ctl-3 (Catalase): (allele) WBPaper00041478
- mdh-1 (Malate dehydrogenase, cytoplasmic): (RNAi) WBPaper00041478
- Y54G11A.22: (allele) WBPaper00041478
- Y54G11A.24: (allele) WBPaper00041478

Phenotype: hydrogen peroxide levels increased
Animals exhibit increases in steady-state levels of hydrogen peroxide (H2O2) compared to control.
Identifier: WBPhenotype:0002350
Parent terms: is a hydrogen peroxide homeostasis variant; is a increased levels of reactive oxygen species
